Organism: Mus musculus
Source: CellMarker 2.0
Tissue: Brain
Condition: Glioblastoma

Marker genes (4):
- Cd3e (CD3 antigen, epsilon polypeptide): reported as CD3; experiment (PMID 32764562)
- CD8: experiment (PMID 32764562)
- Itga2 (integrin alpha 2): experiment (PMID 32764562)
- Klrb1c (killer cell lectin-like receptor subfamily B member 1C): reported as NK1.1; experiment (PMID 32764562)

Cell type: Natural killer T(NKT) cell, Brain, Glioblastoma
Papers: Immune phenotyping of diverse syngeneic murine brain tumors identifies immunologically distinct types. Nature communications 2020 (PMID 32764562)
